# GOBP_CONVERGENT_EXTENSION

Organism: Homo sapiens
Source: MSigDB 2026.2.Hs, GO biological process

convergent extension

Members (6):
- WNT5B (Wnt family member 5B)
- NPHP3 (nephrocystin 3)
- MKKS (MKKS centrosomal shuttling protein)
- LBX2 (ladybird homeobox 2)
- MESP1 (mesoderm posterior bHLH transcription factor 1)
- NKD1 (NKD inhibitor of Wnt signaling pathway 1)

Exact source: GO:0060026
